# Meier-Gorlin syndrome

Organism: Drosophila melanogaster
Source: Alliance of Genome Resources disease annotations
Evidence codes: IEA electronic annotation

A syndrome that is characterized by bilateral underdevelopment of the external ear, short stature, absent or underdeveloped patellae and severe prenatal and postnatal growth retardation.

Associated genes (8):
- Cdc45 (Cell division cycle 45): implicated via orthology, IEA based on CDC45 (Sce)
- Orc1 (Origin recognition complex subunit 1): implicated via orthology, IEA based on ORC1 (Sce)
- scw (screw): implicated via orthology, IEA based on Bmp5 (Mmu)
- Cdc6 (Cell division cycle 6): implicated via orthology, IEA based on cdc6 (Dre)
- Orc4 (Origin recognition complex subunit 4): implicated via orthology, IEA based on ORC4 (Sce)
- Mcm5 (Minichromosome maintenance 5): implicated via orthology, IEA based on MCM5 (Sce)
- Psf3 (Partner of Sld Five 3): implicated via orthology, IEA based on PSF3 (Sce)
- gbb (glass bottom boat): implicated via orthology, IEA based on Bmp5 (Mmu)

Further genes annotated to more specific terms (4):
dup, geminin, hd, Orc6

Identifier: DOID:0060306
Synonyms: ear, patella, short stature syndrome; EPS; microtia, absent patellae, micrognathia syndrome
Parent terms: is a syndrome; is a Congenital Microtia; is a Micrognathism; is a Growth Disorders
Child terms with annotated genes: Meier-Gorlin syndrome 9 (1); Meier-Gorlin syndrome 10 (1); Meier-Gorlin syndrome 8 (1); Meier-Gorlin syndrome 1 (1); Meier-Gorlin syndrome 2 (1); Meier-Gorlin syndrome 3 (1); Meier-Gorlin syndrome 4 (1); Meier-Gorlin syndrome 5 (1); Meier-Gorlin syndrome 6 (1); Meier-Gorlin syndrome 7 (1)
